Disease: Fatty Liver
Species: Homo sapiens
Database: DisGeNET, all sources
UMLS: C0015695
Class: Disease or Syndrome

Score 0.3 or more (93):
APOB, LDLR, LEP, PPARA, SIRT1, CYP2E1, UCP2, PTEN, CAT, CYP19A1, ATP7B, APOE, GPT, MTTP, NFE2L2, PPARG, SREBF1, TNF, FGF21, PNPLA3, TLR4, PPARD, MIR34A, LEPR, SERPINE1,
NR1H3, PLIN2, ATF4, CCL2, SOD1, XBP1, NR0B2, NR1I2, NR1H4, ANGPTL4, SLC13A5, MIR17, FOXA1, IFNA2, CXCL8, POMC, PON1, SLC2A2, RIPK3, SIRT7, MIR150, MIR384, ADK, BIRC3, STS,
SERPINA6, CEBPB, COL3A1, CYP1B1, DDIT3, F2, F2R, GPX1, GPX4, HADHB, HAS3, HHEX, INS, MAT1A, MYC, PSMA5, PTMA, SCD, SOD2, TF, NREP, ADIPOQ, SLC22A8, CYP7B1, NR1D1,
GPD1L, DHRS7, CYCS, CNDP2, NEIL1, MIR10B, MIR134, MIR139, MIR154, MIR183, MIR197, MIR219A1, MIR320A, MIR148B, MIR410, MIR503, MIR542, MIR449C

Score 0.1 to 0.3 (119):
IL6, PPARGC1A, INSR, DGAT2, G6PC1, IL10, INSIG1, PTGS2, ABCA1, GCK, IL1B, IL18, MC4R, ACACA, CA3, CTSB, NQO1, HSPA5, IL13RA2, LGALS3, ACACB, ABCC2, CPS1, LRP6, NFKB1,
OPA1, OTC, PLAU, RELA, SUOX, TXN, IKBKG, ABCC3, MFN2, SLC27A4, FIS1, ATP5IF1, HNF4A, CPT1A, CIDEC, HFE, PCSK9, LIPA, AKT2, LIPE, PLIN1, HNRNPA1, PCK1, SLC25A13, BSCL2,
ABHD5, PNPLA2, ACADVL, CAV1, CBS, LMNA, PCK2, SLC22A5, HNF1B, ZMPSTE24, AGPAT2, PRDM16, ABCG5, CAVIN1, ACADL, ACADM, ALDOB, RERE, ATP6AP1, BCS1L, CD36, COX15, DDOST, DGUOK, ETFA,
ETFB, ETFDH, FASN, FBP1, FOS, GABRD, GPD1, HADH, HNRNPA2B1, HSD17B4, MARS1, PGM1, PHKA2, PHKG2, PMM2, POLD1, SKI, VCP, XRCC4, CNBP, ALMS1, KCNAB2, FARSB, POLR3A, LDLRAP1,
SLC17A5, ACAD9, SLC40A1, MRPS7, MLXIPL, SAR1B, LARS1, PTRH2, TM6SF2, RMND1, LYRM4, TRAPPC11, ABCG8, TARS2, CLPB, LMNB2, CEP19, VMA12, NSMCE2

Score below 0.1, mostly text-mined (663):
FABP1 IFNL3 GCG GGT1 PRKAA1 PRKAA2 PRKAB1 GGTLC1 LOC102724197 DPP4 GGTLC5P GGTLC3 GGT2P GGTLC4P AHSG ALB CRP GABPA GCKR SERPINA1 MBOAT7 MIR122 ALDH2 APOC3 CNR1
EGFR FBL PIK3CA PIK3CB PIK3CD PIK3CG SHBG STAT3 FETUB SIRT6 AHR APOA1 APRT EPO ERN1 GLP1R KRT18 LCN2 MAP3K5 MFAP1 SLC5A2 TGFB1 VDR TFEB DGAT1
XPR1 G0S2 ADIPOR1 CHPT1 ACLY AFP AKT1 AKR1B1 APOD AQP7 CEBPA CETP CPT2 EGR1 ESR1 FGL1 FOXO1 FLII GFER GH1 FFAR1 HIF1A HMGB1 IGF1 IKBKB
KHK NR3C2 MUC1 SCP2 SREBF2 TRPV1 FGF19 NAMPT LPIN1 SIRT3 MLYCD ANGPTL8 RETN PPP1R3B NLRP3 LYPLAL1 NRG4 LINC01194 ACOX1 AIRE FAS CCND1 BDNF BHMT CASP8
CD40LG CD44 CMKLR1 CNTF KLF6 MAP3K8 CPT1B CYBB DECR1 DNASE2 E2F1 ELANE EPAS1 FAT1 MTOR G6PD GHSR GIP NR3C1 HGF HMOX1 NR4A1 HTR2A IDH2 IFNA1
IFNA13 IFNG IGLL1 IRF3 MAS1 MT-CO2 TNFRSF11B P2RX7 PPID MAPK8 MAP2K1 PRL RARA RBP4 CCL4 SETMAR SFRP5 SMPD1 MAP3K7 TFF3 TNFRSF1A TP53 UCP1 VLDLR STAM
FGF23 ARID1A TP63 CREG1 CES2 HDAC3 SELENBP1 USP10 LPAR2 EIF2AK3 NR1I3 PPIF BCAP31 PRMT3 PEMT POSTN CXCR6 ADAMTS13 SMUG1 HAVCR1 ANGPTL3 NUDT11 CXCL16 ACE2 ADIPOR2
TBL1XR1 EHMT1 C1QTNF5 GPR119 HSD17B13 RTL1 MIR141 MIR33A HNRNPA1P10 CCR2 ZGLP1 LINC01672 MTCO2P12 ACVR2B ADH1B PARP1 ADRA1A ADRA2B ADRB2 ADRB3 AGT AGTR1 AHCY ABCD1 ALOX12
ALOX5 AMPD1 AMPD2 ANGPT1 ANPEP ANXA6 AOX1 APOC1 APOC4 AQP9 BMAL1 ARR3 ASS1 ATF3 AVP BCL2A1 CFB BGLAP CEACAM1 BID BLVRA BMP4 BNIP3 BRS3 CAPN2
CASP3 CASR CD5L CD14 ENTPD1 CD40 CD68 CD69 CDK4 CDKN2A CDKN2B CES1 CHKA CHUK CLTC CMA1 CCR7 CP CS MAPK14 CSF3 NCAN CTAA1 CTF1 CTNNB1
CTSD CXADR CYP3A4 CYP7A1 CYP8B1 CYP17A1 DAPK3 DBP DNMT1 ATN1 EDNRA EIF2S1 ENO2 ESRRA FABP5 PTK2B FOXO3 FLT1 FN1 FPR1 GC GDF1 MSTN GDNF GIPR
GLRX GLUL GNA12 GOT2 MCHR1 GPR35 GPR42 CXCL1 GTF2H1 GZMB HADHA HDAC1 FOXA2 HOXD13 HSD11B1 HSF1 HSPA1A HSPA1B ICAM1 IFNB1 IGF2 IGFBP1 IGFBP2 IGFBP7 IL1A
IL6ST CXCR2 IL15 IL17A CXCL10 IRF6 IRS1 ITGA1 ITGB2 ITPR2 JAK2 KDR LALBA LAMP1 LBP LECT2 LIM2 LNPEP LPL LRP1 CYP4F3 LTF MCL1 MEN1 MET
MMP9 MPST MSRA MT1B MTHFR MT-ND3 MTRR GNE NNMT NOS1 NOS2 NOTCH1 NPC1 NPPC NTS NUCB2 NR4A2 OPCML P2RY2 PAEP PDC PDK4 ENPP1 PDZK1 SERPINF1
PEX1 SERPINB6 PIN1 PKM PKNOX1 PLG PLTP PTPA PRKAR1A PRKD1 MAP2K7 PRTN3 PSMD10 PTBP1 PTN PTPN1 PTPN6 RAP1A RARRES1 RARRES2 RBL1 REN RENBP RLN2 ROCK1
RPE65 SORT1 S100A4 S100A10 CCL5 SELE SGK1 SLC1A2 SLC2A4 SLC3A2 SLC4A1 SLC16A1 SNAI1 SNAP25 SP1 SPG7 SPINK1 SPINT1 SPP1 SRI SSTR4 ST14 STAR STK11 TAC1
ADAM17 TBL1X HNF1A TCF7L2 CRIPTO3 TFAM TFRC TIMP3 TLR3 NR2E1 TM7SF2 TPH1 NR2C2 TRAF3 HSP90B2P TSN UBE3A UGCG UGT2B4 USP4 UVRAG VDAC1 VEGFA ZFP36 ST8SIA4
KMT2D SLC7A5 NCOA3 NRIP1 KDM5D FZD7 SOAT2 NCK2 OGT PIK3R3 BHLHE40 STC2 IRS2 BECN1 MBTPS1 TNFSF14 GGH CFLAR CCN4 APLN SQSTM1 EIF2B5 MBD2 SOCS3 MYOM2
HACD1 IL32 CD163 GLP2R FADS2 CCL4L2 H6PD CLOCK NOS1AP KMT2B IP6K1 KEAP1 GAB2 SRA1 HDAC5 PQBP1 CTDSP2 LRPPRC PSME3 TRIM13 TRIB1 PLIN3 FSTL3 SYCP2 PRMT5
FAM3C VAV3 CAP1 CREB3 STK25 ATG7 AGPAT1 SORBS1 ERLIN1 TXNIP IGF2BP2 KHDRBS1 CELF1 EBP CERS1 NES IQGAP2 HPSE PGRMC1 PNPLA6 RAB40B CKAP4 FERMT2 SLC27A5 NUS1P3
DUSP12 USP18 MGLL SIRT2 KDM4B PHLPP2 SARM1 SULF1 SIK2 CRTC1 BRD4 DDAH1 CD2AP NUP62 PPP1R15A SLC7A11 SDF2L1 BRD1 BAMBI NOCT POC1A TIPARP TRPC4AP ZBTB20 FBXO3
RNU1-1 INTU GNMT RABGEF1 MCAT MCTS1 KLF15 SETD2 TBK1 REPIN1 NPC1L1 SNX10 CERS2 DELEC1 DCTN4 LEF1 PLEKHO1 GOLM1 RTRAF GHRL ARID4B FAM3B TERF2IP TOLLIP CCHCR1
DLL4 EGLN1 RETSAT NMRK1 AGGF1 CWF19L1 LAPTM4B RBM38 MIOX NLRP2 ACOT13 ACSS2 CMAS APOM MYDGF SPHK2 ACKR3 SMURF1 GPAM SUGP1 CCAR2 HAMP CREBZF MID1IP1 PRM3
TRPV4 ALOXE3 ELOVL5 SMOC2 TMBIM1 ATG3 DEPTOR IL25 PINK1 FUNDC2 DUSP26 FTO NLRX1 STEAP4 DHDDS PIF1 SPX HM13 MFRP IMMP2L SYVN1 LCOR ZGPAT CARD6 TBL1Y
IL33 ZNF300 MTG1 FANK1 NUS1 MOGAT1 TWIST2 SPPL3 OR10J5 PPARGC1B NADK2 S100A16 SESN3 APCDD1 SIK1 ERFE GPBAR1 CCDC80 PAQR3 PPM1K SLC16A11 PAQR7 SGMS2 ADIPQTL3 MLKL
CRTC2 JAZF1 FNDC5 CERS6 HSPA12A NEAT1 SLC25A47 THEM5 FFAR4 IRGM IRF2BP2 ASPG MALAT1 CHKB-CPT1B CCL4L1 MIR130A MIR132 MIR149 MIR192 MIR200C MIR203A MIR21 MIR24-1 MIR30C1 MIR30C2
EIF2AK4 PLIN5 MIR367 MIR378A MIR423 PPP1R3G CXADRP1 OCLN APOC4-APOC2 LOC102724560 LARP1BP2 RNU6-392P H3P10
